microRNA set: positive regulation of pathway-restricted SMAD protein phosphorylation (GO:0010862)
Species: Homo sapiens
Database: miEAA, GO Annotations indirect mature

microRNAs (765):
hsa-let-7a-5p, hsa-let-7b-5p, hsa-let-7c-5p, hsa-let-7d-5p, hsa-let-7e-5p, hsa-let-7f-2-3p, hsa-let-7f-5p, hsa-let-7g-5p, hsa-let-7i-5p, hsa-miR-1-3p, hsa-miR-100-3p, hsa-miR-100-5p, hsa-miR-101-3p, hsa-miR-103a-2-5p, hsa-miR-103a-3p, hsa-miR-106a-5p, hsa-miR-106b-3p, hsa-miR-106b-5p, hsa-miR-10a-5p, hsa-miR-10b-5p, hsa-miR-1185-1-3p, hsa-miR-1185-2-3p, hsa-miR-1193, hsa-miR-1197, hsa-miR-1200,
hsa-miR-1207-3p, hsa-miR-1207-5p, hsa-miR-122-5p, hsa-miR-1224-5p, hsa-miR-1225-3p, hsa-miR-1228-5p, hsa-miR-122b-3p, hsa-miR-1233-3p, hsa-miR-1236-3p, hsa-miR-1237-3p, hsa-miR-1237-5p, hsa-miR-124-3p, hsa-miR-1247-3p, hsa-miR-1249-5p, hsa-miR-1253, hsa-miR-125a-5p, hsa-miR-125b-1-3p, hsa-miR-125b-5p, hsa-miR-1260b, hsa-miR-1264, hsa-miR-1266-3p, hsa-miR-1273h-5p, hsa-miR-1276, hsa-miR-1277-5p, hsa-miR-128-1-5p,
hsa-miR-128-2-5p, hsa-miR-128-3p, hsa-miR-1281, hsa-miR-1283, hsa-miR-1285-3p, hsa-miR-1286, hsa-miR-1289, hsa-miR-129-5p, hsa-miR-1294, hsa-miR-1297, hsa-miR-1301-3p, hsa-miR-1304-3p, hsa-miR-130a-3p, hsa-miR-130b-3p, hsa-miR-132-3p, hsa-miR-1323, hsa-miR-1343-3p, hsa-miR-135a-5p, hsa-miR-135b-5p, hsa-miR-137-3p, hsa-miR-138-5p, hsa-miR-139-3p, hsa-miR-140-3p, hsa-miR-140-5p, hsa-miR-141-3p,
hsa-miR-142-3p, hsa-miR-142-5p, hsa-miR-143-5p, hsa-miR-144-3p, hsa-miR-144-5p, hsa-miR-145-5p, hsa-miR-1468-3p, hsa-miR-146a-5p, hsa-miR-146b-3p, hsa-miR-147a, hsa-miR-148a-3p, hsa-miR-148b-3p, hsa-miR-149-3p, hsa-miR-149-5p, hsa-miR-150-5p, hsa-miR-152-3p, hsa-miR-153-3p, hsa-miR-153-5p, hsa-miR-154-5p, hsa-miR-155-5p, hsa-miR-15a-5p, hsa-miR-15b-5p, hsa-miR-16-5p, hsa-miR-17-5p, hsa-miR-181a-5p,
hsa-miR-181b-5p, hsa-miR-181c-5p, hsa-miR-181d-5p, hsa-miR-182-5p, hsa-miR-1827, hsa-miR-183-5p, hsa-miR-185-5p, hsa-miR-186-3p, hsa-miR-186-5p, hsa-miR-18a-3p, hsa-miR-18a-5p, hsa-miR-1909-3p, hsa-miR-190a-3p, hsa-miR-190a-5p, hsa-miR-190b-5p, hsa-miR-1910-3p, hsa-miR-1913, hsa-miR-192-5p, hsa-miR-193a-3p, hsa-miR-193b-3p, hsa-miR-193b-5p, hsa-miR-194-3p, hsa-miR-195-5p, hsa-miR-196a-5p, hsa-miR-196b-5p,
hsa-miR-197-3p, hsa-miR-1972, hsa-miR-1976, hsa-miR-199a-5p, hsa-miR-19a-3p, hsa-miR-19b-3p, hsa-miR-200a-3p, hsa-miR-200b-3p, hsa-miR-200c-3p, hsa-miR-202-3p, hsa-miR-202-5p, hsa-miR-203a-3p, hsa-miR-204-3p, hsa-miR-204-5p, hsa-miR-205-5p, hsa-miR-208b-5p, hsa-miR-20a-5p, hsa-miR-20b-5p, hsa-miR-21-3p, hsa-miR-21-5p, hsa-miR-211-5p, hsa-miR-214-5p, hsa-miR-215-5p, hsa-miR-216a-3p, hsa-miR-216a-5p,
hsa-miR-216b-3p, hsa-miR-218-5p, hsa-miR-22-3p, hsa-miR-223-5p, hsa-miR-224-5p, hsa-miR-2276-5p, hsa-miR-2277-3p, hsa-miR-2278, hsa-miR-2392, hsa-miR-23a-5p, hsa-miR-23b-5p, hsa-miR-24-3p, hsa-miR-2467-3p, hsa-miR-25-3p, hsa-miR-25-5p, hsa-miR-2682-5p, hsa-miR-26a-5p, hsa-miR-26b-5p, hsa-miR-27a-3p, hsa-miR-27b-3p, hsa-miR-296-5p, hsa-miR-29a-3p, hsa-miR-29a-5p, hsa-miR-29b-1-5p, hsa-miR-29b-3p,
hsa-miR-301a-3p, hsa-miR-301b-3p, hsa-miR-302a-3p, hsa-miR-302a-5p, hsa-miR-302b-3p, hsa-miR-302b-5p, hsa-miR-302c-3p, hsa-miR-302c-5p, hsa-miR-302d-3p, hsa-miR-302d-5p, hsa-miR-302e, hsa-miR-302f, hsa-miR-3065-5p, hsa-miR-30a-5p, hsa-miR-30b-3p, hsa-miR-31-3p, hsa-miR-31-5p, hsa-miR-3119, hsa-miR-3121-3p, hsa-miR-3123, hsa-miR-3127-3p, hsa-miR-3133, hsa-miR-3135b, hsa-miR-3140-3p, hsa-miR-3153,
hsa-miR-3156-5p, hsa-miR-3157-3p, hsa-miR-3165, hsa-miR-3170, hsa-miR-3173-5p, hsa-miR-3179, hsa-miR-3180, hsa-miR-3180-3p, hsa-miR-3187-5p, hsa-miR-3190-5p, hsa-miR-3192-3p, hsa-miR-3192-5p, hsa-miR-3194-5p, hsa-miR-3196, hsa-miR-3198, hsa-miR-32-5p, hsa-miR-3200-5p, hsa-miR-324-3p, hsa-miR-326, hsa-miR-329-3p, hsa-miR-330-5p, hsa-miR-335-5p, hsa-miR-337-3p, hsa-miR-338-3p, hsa-miR-33a-3p,
hsa-miR-342-3p, hsa-miR-342-5p, hsa-miR-34a-3p, hsa-miR-34a-5p, hsa-miR-34b-5p, hsa-miR-34c-3p, hsa-miR-34c-5p, hsa-miR-3529-5p, hsa-miR-3609, hsa-miR-3612, hsa-miR-3613-3p, hsa-miR-3615, hsa-miR-3616-5p, hsa-miR-362-3p, hsa-miR-362-5p, hsa-miR-363-3p, hsa-miR-3658, hsa-miR-365a-3p, hsa-miR-3660, hsa-miR-3661, hsa-miR-3665, hsa-miR-3666, hsa-miR-3667-3p, hsa-miR-367-3p, hsa-miR-3679-3p,
hsa-miR-3681-3p, hsa-miR-3685, hsa-miR-3689a-3p, hsa-miR-3689b-3p, hsa-miR-3689c, hsa-miR-3689d, hsa-miR-3690, hsa-miR-3692-3p, hsa-miR-370-3p, hsa-miR-3714, hsa-miR-371b-3p, hsa-miR-371b-5p, hsa-miR-372-3p, hsa-miR-373-3p, hsa-miR-373-5p, hsa-miR-375-3p, hsa-miR-376a-3p, hsa-miR-376a-5p, hsa-miR-376c-3p, hsa-miR-377-3p, hsa-miR-377-5p, hsa-miR-378a-3p, hsa-miR-378a-5p, hsa-miR-378b, hsa-miR-378c,
hsa-miR-378d, hsa-miR-378e, hsa-miR-378f, hsa-miR-378g, hsa-miR-378h, hsa-miR-378i, hsa-miR-379-5p, hsa-miR-384, hsa-miR-3912-5p, hsa-miR-3914, hsa-miR-3920, hsa-miR-3924, hsa-miR-3925-5p, hsa-miR-3926, hsa-miR-3927-3p, hsa-miR-3934-3p, hsa-miR-3940-5p, hsa-miR-3941, hsa-miR-3942-5p, hsa-miR-3943, hsa-miR-3973, hsa-miR-3976, hsa-miR-3978, hsa-miR-409-3p, hsa-miR-421,
hsa-miR-422a, hsa-miR-423-5p, hsa-miR-424-5p, hsa-miR-4251, hsa-miR-4252, hsa-miR-4257, hsa-miR-4263, hsa-miR-4267, hsa-miR-4268, hsa-miR-4272, hsa-miR-4279, hsa-miR-4284, hsa-miR-4290, hsa-miR-4291, hsa-miR-4294, hsa-miR-4295, hsa-miR-4309, hsa-miR-431-5p, hsa-miR-4310, hsa-miR-4311, hsa-miR-4313, hsa-miR-4316, hsa-miR-4324, hsa-miR-4436a, hsa-miR-4436b-3p,
hsa-miR-4436b-5p, hsa-miR-4438, hsa-miR-4442, hsa-miR-4446-5p, hsa-miR-4458, hsa-miR-4463, hsa-miR-4465, hsa-miR-4469, hsa-miR-4471, hsa-miR-4480, hsa-miR-4485-5p, hsa-miR-4486, hsa-miR-4488, hsa-miR-449a, hsa-miR-449b-5p, hsa-miR-449c-5p, hsa-miR-4500, hsa-miR-4505, hsa-miR-4507, hsa-miR-450a-1-3p, hsa-miR-450b-3p, hsa-miR-4511, hsa-miR-4514, hsa-miR-452-3p, hsa-miR-452-5p,
hsa-miR-4521, hsa-miR-4526, hsa-miR-4528, hsa-miR-4537, hsa-miR-454-3p, hsa-miR-455-3p, hsa-miR-4632-5p, hsa-miR-4638-3p, hsa-miR-4643, hsa-miR-4646-5p, hsa-miR-4649-3p, hsa-miR-4649-5p, hsa-miR-4650-5p, hsa-miR-4651, hsa-miR-466, hsa-miR-4664-5p, hsa-miR-4667-5p, hsa-miR-4668-5p, hsa-miR-4671-3p, hsa-miR-4676-3p, hsa-miR-4677-3p, hsa-miR-4684-5p, hsa-miR-4690-5p, hsa-miR-4691-5p, hsa-miR-4692,
hsa-miR-4693-3p, hsa-miR-4693-5p, hsa-miR-4695-3p, hsa-miR-4697-5p, hsa-miR-4700-5p, hsa-miR-4703-5p, hsa-miR-4710, hsa-miR-4713-3p, hsa-miR-4716-3p, hsa-miR-4716-5p, hsa-miR-4722-3p, hsa-miR-4728-3p, hsa-miR-4728-5p, hsa-miR-4731-3p, hsa-miR-4731-5p, hsa-miR-4732-5p, hsa-miR-4736, hsa-miR-4751, hsa-miR-4753-5p, hsa-miR-4755-5p, hsa-miR-4760-3p, hsa-miR-4760-5p, hsa-miR-4762-3p, hsa-miR-4763-3p, hsa-miR-4764-5p,
hsa-miR-4768-5p, hsa-miR-4772-3p, hsa-miR-4778-3p, hsa-miR-4781-5p, hsa-miR-4783-5p, hsa-miR-4789-3p, hsa-miR-4789-5p, hsa-miR-4793-3p, hsa-miR-4796-3p, hsa-miR-4799-5p, hsa-miR-4801, hsa-miR-483-3p, hsa-miR-486-3p, hsa-miR-488-3p, hsa-miR-490-3p, hsa-miR-490-5p, hsa-miR-495-3p, hsa-miR-497-5p, hsa-miR-499a-3p, hsa-miR-499b-3p, hsa-miR-5000-3p, hsa-miR-5003-5p, hsa-miR-5004-5p, hsa-miR-5006-3p, hsa-miR-5009-5p,
hsa-miR-500a-3p, hsa-miR-500b-5p, hsa-miR-501-5p, hsa-miR-5011-5p, hsa-miR-504-5p, hsa-miR-505-3p, hsa-miR-508-5p, hsa-miR-5088-3p, hsa-miR-510-3p, hsa-miR-511-3p, hsa-miR-512-3p, hsa-miR-513a-5p, hsa-miR-515-5p, hsa-miR-5189-5p, hsa-miR-5193, hsa-miR-5197-3p, hsa-miR-519a-3p, hsa-miR-519b-3p, hsa-miR-519c-3p, hsa-miR-519d-3p, hsa-miR-519e-5p, hsa-miR-520a-3p, hsa-miR-520b-3p, hsa-miR-520c-3p, hsa-miR-520d-3p,
hsa-miR-520e-3p, hsa-miR-520f-3p, hsa-miR-520g-3p, hsa-miR-520h, hsa-miR-524-5p, hsa-miR-526b-3p, hsa-miR-542-3p, hsa-miR-544b, hsa-miR-545-3p, hsa-miR-548a-3p, hsa-miR-548a-5p, hsa-miR-548aa, hsa-miR-548ab, hsa-miR-548ac, hsa-miR-548ad-5p, hsa-miR-548ae-5p, hsa-miR-548ag, hsa-miR-548ah-5p, hsa-miR-548ai, hsa-miR-548aj-5p, hsa-miR-548ak, hsa-miR-548am-5p, hsa-miR-548an, hsa-miR-548ap-3p, hsa-miR-548ap-5p,
hsa-miR-548aq-5p, hsa-miR-548ar-3p, hsa-miR-548ar-5p, hsa-miR-548as-5p, hsa-miR-548au-3p, hsa-miR-548au-5p, hsa-miR-548aw, hsa-miR-548ay-5p, hsa-miR-548az-3p, hsa-miR-548az-5p, hsa-miR-548b-5p, hsa-miR-548ba, hsa-miR-548bb-3p, hsa-miR-548bb-5p, hsa-miR-548c-3p, hsa-miR-548c-5p, hsa-miR-548d-3p, hsa-miR-548d-5p, hsa-miR-548e-3p, hsa-miR-548f-3p, hsa-miR-548f-5p, hsa-miR-548g-5p, hsa-miR-548h-3p, hsa-miR-548h-5p, hsa-miR-548i,
hsa-miR-548j-5p, hsa-miR-548l, hsa-miR-548n, hsa-miR-548o-3p, hsa-miR-548o-5p, hsa-miR-548p, hsa-miR-548s, hsa-miR-548t-3p, hsa-miR-548t-5p, hsa-miR-548u, hsa-miR-548w, hsa-miR-548x-5p, hsa-miR-548y, hsa-miR-548z, hsa-miR-549a-3p, hsa-miR-550b-3p, hsa-miR-551b-5p, hsa-miR-552-5p, hsa-miR-5571-3p, hsa-miR-5582-3p, hsa-miR-5584-5p, hsa-miR-5585-3p, hsa-miR-5586-5p, hsa-miR-5589-5p, hsa-miR-559,
hsa-miR-5590-3p, hsa-miR-561-3p, hsa-miR-5688, hsa-miR-5692a, hsa-miR-5694, hsa-miR-570-3p, hsa-miR-570-5p, hsa-miR-5701, hsa-miR-573, hsa-miR-574-3p, hsa-miR-574-5p, hsa-miR-576-5p, hsa-miR-577, hsa-miR-5787, hsa-miR-580-3p, hsa-miR-582-5p, hsa-miR-583, hsa-miR-587, hsa-miR-589-3p, hsa-miR-590-5p, hsa-miR-595, hsa-miR-603, hsa-miR-604, hsa-miR-606, hsa-miR-6072,
hsa-miR-6079, hsa-miR-608, hsa-miR-6080, hsa-miR-6086, hsa-miR-610, hsa-miR-612, hsa-miR-6128, hsa-miR-6134, hsa-miR-615-3p, hsa-miR-616-3p, hsa-miR-616-5p, hsa-miR-619-3p, hsa-miR-619-5p, hsa-miR-623, hsa-miR-629-5p, hsa-miR-630, hsa-miR-631, hsa-miR-633, hsa-miR-637, hsa-miR-638, hsa-miR-640, hsa-miR-642a-5p, hsa-miR-647, hsa-miR-6499-3p, hsa-miR-650,
hsa-miR-6505-5p, hsa-miR-6506-5p, hsa-miR-6507-5p, hsa-miR-6509-3p, hsa-miR-6511a-5p, hsa-miR-6512-3p, hsa-miR-6513-3p, hsa-miR-6514-3p, hsa-miR-6515-3p, hsa-miR-6515-5p, hsa-miR-6516-5p, hsa-miR-655-3p, hsa-miR-656-3p, hsa-miR-658, hsa-miR-660-3p, hsa-miR-661, hsa-miR-663a, hsa-miR-670-3p, hsa-miR-671-5p, hsa-miR-6715a-3p, hsa-miR-6715b-3p, hsa-miR-6720-5p, hsa-miR-6721-5p, hsa-miR-6722-3p, hsa-miR-6724-5p,
hsa-miR-6727-3p, hsa-miR-6729-5p, hsa-miR-6731-3p, hsa-miR-6733-5p, hsa-miR-6735-5p, hsa-miR-6736-3p, hsa-miR-6737-5p, hsa-miR-6739-5p, hsa-miR-6740-5p, hsa-miR-6742-3p, hsa-miR-6747-3p, hsa-miR-6747-5p, hsa-miR-6749-3p, hsa-miR-675-3p, hsa-miR-675-5p, hsa-miR-6750-5p, hsa-miR-6756-3p, hsa-miR-6756-5p, hsa-miR-6757-5p, hsa-miR-6758-3p, hsa-miR-6758-5p, hsa-miR-6766-5p, hsa-miR-6768-5p, hsa-miR-6770-5p, hsa-miR-6773-5p,
hsa-miR-6777-3p, hsa-miR-6778-3p, hsa-miR-6779-5p, hsa-miR-6780a-5p, hsa-miR-6781-5p, hsa-miR-6783-3p, hsa-miR-6785-5p, hsa-miR-6787-3p, hsa-miR-6790-3p, hsa-miR-6791-3p, hsa-miR-6792-3p, hsa-miR-6794-5p, hsa-miR-6795-3p, hsa-miR-6797-5p, hsa-miR-6799-3p, hsa-miR-6799-5p, hsa-miR-6800-3p, hsa-miR-6800-5p, hsa-miR-6801-3p, hsa-miR-6802-3p, hsa-miR-6802-5p, hsa-miR-6806-5p, hsa-miR-6807-5p, hsa-miR-6808-5p, hsa-miR-6809-5p,
hsa-miR-6810-3p, hsa-miR-6811-3p, hsa-miR-6812-5p, hsa-miR-6814-5p, hsa-miR-6815-3p, hsa-miR-6816-3p, hsa-miR-6816-5p, hsa-miR-6817-3p, hsa-miR-6818-5p, hsa-miR-6819-5p, hsa-miR-6821-3p, hsa-miR-6822-5p, hsa-miR-6823-5p, hsa-miR-6826-3p, hsa-miR-6828-5p, hsa-miR-6829-3p, hsa-miR-6831-3p, hsa-miR-6831-5p, hsa-miR-6832-3p, hsa-miR-6832-5p, hsa-miR-6833-3p, hsa-miR-6834-3p, hsa-miR-6838-5p, hsa-miR-6839-3p, hsa-miR-6843-3p,
hsa-miR-6845-3p, hsa-miR-6846-5p, hsa-miR-6848-3p, hsa-miR-6848-5p, hsa-miR-6849-3p, hsa-miR-6851-5p, hsa-miR-6852-5p, hsa-miR-6855-5p, hsa-miR-6856-5p, hsa-miR-6858-3p, hsa-miR-6860, hsa-miR-6864-5p, hsa-miR-6867-5p, hsa-miR-6873-3p, hsa-miR-6875-3p, hsa-miR-6877-5p, hsa-miR-6878-3p, hsa-miR-6879-5p, hsa-miR-6880-5p, hsa-miR-6883-5p, hsa-miR-6887-3p, hsa-miR-6888-3p, hsa-miR-6890-3p, hsa-miR-6891-3p, hsa-miR-6892-3p,
hsa-miR-6893-5p, hsa-miR-7-5p, hsa-miR-7106-5p, hsa-miR-7110-3p, hsa-miR-7150, hsa-miR-7151-3p, hsa-miR-7152-5p, hsa-miR-7155-5p, hsa-miR-7157-5p, hsa-miR-7159-5p, hsa-miR-7160-5p, hsa-miR-7161-5p, hsa-miR-7162-3p, hsa-miR-744-5p, hsa-miR-7515, hsa-miR-764, hsa-miR-765, hsa-miR-766-3p, hsa-miR-766-5p, hsa-miR-767-5p, hsa-miR-769-3p, hsa-miR-7703, hsa-miR-7843-5p, hsa-miR-7847-3p, hsa-miR-7849-3p,
hsa-miR-7851-3p, hsa-miR-7856-5p, hsa-miR-7975, hsa-miR-7976, hsa-miR-7977, hsa-miR-8055, hsa-miR-8058, hsa-miR-8059, hsa-miR-8061, hsa-miR-8062, hsa-miR-8063, hsa-miR-8071, hsa-miR-8075, hsa-miR-8076, hsa-miR-8080, hsa-miR-8083, hsa-miR-8089, hsa-miR-8485, hsa-miR-874-3p, hsa-miR-877-3p, hsa-miR-885-3p, hsa-miR-885-5p, hsa-miR-888-5p, hsa-miR-892b, hsa-miR-892c-3p,
hsa-miR-9-5p, hsa-miR-92a-3p, hsa-miR-92b-3p, hsa-miR-93-3p, hsa-miR-93-5p, hsa-miR-933, hsa-miR-937-3p, hsa-miR-939-3p, hsa-miR-940, hsa-miR-942-5p, hsa-miR-944, hsa-miR-95-5p, hsa-miR-9500, hsa-miR-96-3p, hsa-miR-98-5p
